Gene set: GOBP_MACROPHAGE_CYTOKINE_PRODUCTION
Species: Homo sapiens
Database: MSigDB 2026.2.Hs, GO biological process
Description: macrophage cytokine production
Exact source: GO:0010934

Members (14):
TGFB3, RTN4, TGFB1, IRAK3, SEMA7A, LILRB1, PLCG2, CUEDC2, HLA-G, SIRT1, LAPTM5, CD74, TGFB2, WNT5A
